Organism: Mus musculus
Source: miEAA, GO Annotations indirect mature

microRNAs (21):
- mmu-let-7b-5p
- mmu-miR-105
- mmu-miR-124-3p
- mmu-miR-129-1-3p
- mmu-miR-129-2-3p
- mmu-miR-136-5p
- mmu-miR-150-5p
- mmu-miR-1896
- mmu-miR-291a-3p
- mmu-miR-294-3p
- mmu-miR-295-3p
- mmu-miR-302a-3p
- mmu-miR-302b-3p
- mmu-miR-302d-3p
- mmu-miR-3064-5p
- mmu-miR-3085-3p
- mmu-miR-34b-5p
- mmu-miR-5127
- mmu-miR-532-3p
- mmu-miR-743a-3p
- mmu-miR-743b-3p

microRNA set: presynaptic membrane organization (GO:0097090)
